# negative regulation of intracellular steroid hormone receptor signaling pathway

Organism: Bos taurus
Source: Gene Ontology annotations
Aspect: biological process
Evidence codes: IEA electronic annotation

Any process that stops, prevents, or reduces the frequency, rate or extent of the activity of any intracellular steroid hormone receptor signaling pathway.

Genes annotated directly (1):
- NR0B1 (nuclear receptor subfamily 0 group B member 1): involved in, IEA

Further genes annotated to more specific terms (22):
A0AAF6ZDH4, BRCA1, CDK12, CLOCK, CNOT1, CNOT2, CNOT9, CRY1, CRY2, FOXH1, HDAC1, HEYL, KANK2, NCOR1, NODAL, PER1, SIRT1, SMARCA4, STRN3, TCF21, TP63, ZNF366

Identifier: GO:0033144
Parent terms: is a regulation of intracellular steroid hormone receptor signaling pathway; is a negative regulation of intracellular signal transduction
Regulates: negatively regulates nuclear receptor-mediated steroid hormone signaling pathway
Child terms with annotated genes: negative regulation of intracellular estrogen receptor signaling pathway (9); negative regulation of androgen receptor signaling pathway (9); negative regulation of nuclear receptor-mediated glucocorticoid signaling pathway (4)
